Relations of Homo sapiens SLIRP in MSigDB transcription factor motif sets, through Pathway Commons

SLIRP has its expression controlled by CEBPG; ELK1.